Organism: Homo sapiens
Source: Harmonizome dataset HMDB Metabolites of Enzymes
Set type: metabolite
Association: protein-metabolite associations by manual literature curation
Measurement: association by literature curation

Genes (34):
- CPT2 (carnitine palmitoyltransferase 2)
- CEL (carboxyl ester lipase)
- MOGAT1 (monoacylglycerol O-acyltransferase 1)
- MOGAT3 (monoacylglycerol O-acyltransferase 3)
- APOC3 (apolipoprotein C3)
- P4HB (prolyl 4-hydroxylase subunit beta)
- LIPF (lipase F, gastric type)
- PNPLA4 (patatin like domain 4, phospholipase and triacylglycerol lipase)
- LPL (lipoprotein lipase)
- SLC27A1 (solute carrier family 27 member 1)
- LIPE (lipase E, hormone sensitive type)
- APOA5 (apolipoprotein A5)
- CPT1A (carnitine palmitoyltransferase 1A)
- LIPG (lipase G, endothelial type)
- PNPLA3 (patatin like domain 3, 1-acylglycerol-3-phosphate O-acyltransferase)
- MOGAT2 (monoacylglycerol O-acyltransferase 2)
- LIPA (lipase A, lysosomal acid type)
- DGAT1 (diacylglycerol O-acyltransferase 1)
- CES1 (carboxylesterase 1)
- MGLL (monoglyceride lipase)
- PNLIPRP2 (pancreatic lipase related protein 2 (gene/pseudogene))
- APOA1 (apolipoprotein A1)
- PNLIPRP1 (pancreatic lipase related protein 1)
- PLB1 (phospholipase B1)
- CETP (cholesteryl ester transfer protein)
- PNLIP (pancreatic lipase)
- MTTP (microsomal triglyceride transfer protein)
- APOE (apolipoprotein E)
- CPT1B (carnitine palmitoyltransferase 1B)
- APOA4 (apolipoprotein A4)
- APOB (apolipoprotein B)
- CD36 (CD36 molecule (CD36 blood group))
- LIPC (lipase C, hepatic type)
- DGAT2 (diacylglycerol O-acyltransferase 2)

Gene set: TG(20:4(8Z,11Z,14Z,17Z)/22:5(7Z,10Z,13Z,16Z,19Z)/20:5(5Z,8Z,11Z,14Z,17Z))
Link: http://www.hmdb.ca/metabolites/HMDB55672
